Organism: Drosophila melanogaster
Source: Gene Ontology annotations
Aspect: molecular function
Evidence codes: IBA biological aspect of ancestor; IGI genetic interaction; IMP mutant phenotype

Genes annotated directly (3):
- Mbs (Myosin binding subunit): enables, IBA
- MYPT-75D: enables, IMP PMID:15269282; IBA
- Patj (patj): enables, IGI with Mbs PMID:23128243

GO term: myosin phosphatase regulator activity
Binds to and modulates of the activity of myosin phosphatase.
Identifier: GO:0017020
Parent terms: is a protein phosphatase regulator activity
